Organism: Homo sapiens
Source: GenCC gene-disease validity submissions

Genes (1):
- CHUK (component of inhibitor of nuclear factor kappa B kinase complex): moderate (autosomal recessive, Ambry Genetics); strong (autosomal recessive, Labcorp Genetics (formerly Invitae)) PMID:20961246 PMID:25691407; supportive (autosomal recessive, Orphanet) PMID:20961246; definitive (autosomal recessive, G2P) PMID:20961246

Disease: cocoon syndrome
Identifier: MONDO:0013334
